Organism: Homo sapiens
Source: Harmonizome dataset GeneSigDB Published Gene Signatures
Set type: PubMedID
Association: gene-PubMedID associations by PubMedID of publication reporting gene signature
Measurement: association by data aggregation

Genes (307):
ACAA2, ADAM23, ADARB1, ADRB2, AIM2, AK1, ALOX5AP, ANK3, ANKRD12, ANP32E, ANXA2, APBA2, AQR, ARB2A, ATP6V1C1, ATP9A, ATXN1, ATXN7L1, AUH, BPTF, BST2, C5, C6orf120, CAND1, CAPN2,
CASP10, CASP4, CBX7, CCKAR, CCL2, CCL20, CCL22, CCL3L1, CCL5, CCNF, CCR1, CCR2, CCRL2, CD2AP, CD38, CD58, CD69, CEACAM1, CEBPZ, CLU, CPEB3, CREBL2, CREM, CTSF, CTSL,
CUX1, CXCL10, CXCL9, CYP1B1, DAP3, DBP, DISC1, DNAAF4, DNAJA1, DNASE1L3, DNM1L, DPYSL2, DUSP4, DYNLT1, EBAG9, ECPAS, EEF1AKMT3, EGFL8, EIF2AK2, EIF2S1, EIF4B, ELP1, ENDOD1, EP400, EPM2A,
ETS2, FAN1, FASLG, FCGR3B, FEZ2, FGF9, FGR, FHL1, FKTN, FMR1, FOXK2, FRY, GABBR1, GBP1, GCA, GCSH, GGH, GOLGB1, GOT1, GRAMD4, H2AC19, H2AC6, H2AZ2, H2BC13, H2BC15,
HADH, HEG1, HFE, HLA-DMB, HMGCR, HNRNPK, HPS5, HUWE1, IDI1, IDO1, IFI16, IFI35, IFI44, IFI44L, IFI6, IFIT1, IFIT3, IFIT5, IFITM1, IFITM3, IFNA1, IFNG, IL16, IL1B, IL1R1,
IL1RAP, IL2, IL4R, IL5, IQCK, IRF7, IRS1, ISCA1, ISG15, ISG20, ITGA6, ITGB2, JAK2, KLRB1, KLRD1, KRR1, KRT1, KRT86, LAIR1, LAIR2, LAMP2, LAMP3, LGALS3, LGALS8, LGALS9C,
LIAS, LRIG1, LTA4H, LYZ, MAL, MAPK6, MAPRE2, MCL1, MDH1, MDH2, MGST2, MLLT11, MNDA, MRE11, MSX1, MT1B, MX1, MX2, MYB, MYCBP2, MYL12A, MYO1D, NAP1L1, NCOA2, NCR3,
NDC80, NELL2, NMI, NPAT, NPRL3, NR2C1, NR3C1, NSFL1C, OAS1, OAS2, OASL, OGG1, PA2G4, PALM2AKAP2, PARP4P2, PCNT, PCYT1A, PDE4DIP, PFAS, PFN2, PGAP1, PGRMC1, PIAS3, PIK3C2B, PIM2,
PLA2G4C, PLAAT3, PLAG1, PLSCR1, PLXNB2, PPP1CC, PPP2R2A, PRAF2, PTGDR, PTPRM, QKI, RANBP3, RASSF2, RBBP8, RBM19, RBM4B, RCC1, REEP5, RFC5, RGS1, RGS2, RHOBTB3, RNF14, RNF144A, RORA,
RPGR, RPL22, RPL6, RPS4Y1, RPS6, RSAD2, RUVBL1, SAMHD1, SAT1, SC5D, SEC23IP, SEC63, SELENOP, SEMA5A, SERPINB8, SETBP1, SLC25A16, SLC25A46, SLC39A8, SLC46A3, SLK, SMAD2, SMCHD1, SMG1, SNAP23,
SNORA41, SNORD14D, SNORD83A, SOCS2, SORL1, SP100, SP110, SPINT2, SPTSSA, SRGAP2, SSTR5, STAT1, STIMATE, STK39, STXBP1, SUB1, SUPT3H, TCF7, TDRD7, TIAM1, TLE4, TLR3, TMEM41B, TMX1, TNFSF10,
TPM1, TPX2, TRAT1, TRIM14, TRIM16L, TRIM22, TRIM38, TRPC1, TSC22D1, TTC3, UBC, UBE2I, UBE4B, UBQLN2, UFL1, UMPS, VAT1, VPS13D, VWA8, WDR43, WDR47, WNT10B, XCL1, ZBTB39, ZMYM4,
ZNF230, ZNF254, ZNF318, ZNF33B, ZNF652, ZNF91, ZZZ3

Gene set: 17823660-TableS1a
Study: PMID:17823660
Link: http://genesigdb.org/genesigdb/signaturedetail.jsp?signatureId=17823660-TableS1a
